Cadherins (CDH)
Drosophila melanogaster, FlyBase gene groups

Identifier: FBgg0000105
Parent terms: subgroup of Transmembrane receptors (TM-R)

Members (17):
Cad74A, Cad86C, Cad87A, Cad88C, Cad89D, Cad96Ca, Cad96Cb, Cad99C, CadN, CadN2, Cals, ds, ft, kug, Ret, shg, stan
